# PRKAA2 (protein kinase AMP-activated catalytic subunit alpha 2)

Organism: Homo sapiens
Source: KEA3, ARCHS4.coexp library
Content: genes co-expressed with the kinase across public RNA-seq samples

Co-expressed genes (300):
BTBD1, TNNT1, PPP1R1A, SYNPO2L, COQ8A, MYOM1, UCP3, MYL2, MYO18B, HSPB8, CKM, PFKM, OBSCN, KIF13A, CALML6, TTN, AGBL1, PRKG1, PRKAB2, MYH2, KIF1B, ASB14, CAND2, CASTOR2, PLN,
CFL2, UBR3, HSPB7, RBFOX1, PYGM, KCNJ12, SNTA1, ASB10, LMOD3, TCAP, EGLN1, DHRS7C, TNNI1, IDI2, FITM1, KLHL40, ATP1A2, PRKAG3, RHOBTB1, SMTNL1, CACNG6, MYPN, KBTBD13, FILIP1L, LBX1,
PRSS42P, SVIL, DDIT4L, CLCN1, MYOM2, PDLIM5, KLHL41, MYBPC1, ALPK3, ANO5, SEMA6C, TACC2, LRRC14B, TRDN, MUSTN1, NRAP, SGCA, ASB11, SRL, PEBP4, ASB15, PGPEP1L, GPD1L, CORO6, TNNC1,
NT5C1A, MPDZ, PHYH, MYH7, SH3BGR, SLC41A2, ART3, DES, XPO4, PHKA1, FXYD1, HHATL, FBXO40, AMPD1, YIPF7, KIF1C, XIRP2, PYGO1, PERM1, HSPB6, ROCK2, TMEM52, MYL11, PLCL1, SGCD,
SMCO1, MYBPC2, ZYG11B, MYH7B, MFN2, ANKRD23, ANKRD39, SHISA4, MYL3, MYLK3, UNC45B, MAP4, NNT, CASQ2, ATP2A2, PGAM2, DEPTOR, SRPK3, RTN2, JPH1, SLC25A12, ENO3, MYF6, FNDC5, SPEG,
PPP1R3A, APOBEC2, FBXO32, KLHL34, KLHL31, STAC3, PLCD4, TNNC2, CACNA1S, ANKRD2, TBX15, FHL1, OPTN, ART1, CLDN12, ALPK2, AGL, PROB1, CMYA5, DCAF6, RYR1, TMEM38A, ADPRHL1, RPL3L, JPH2,
PTP4A3, MYLK2, TECRL, PLPP7, ADCY2, STYXL2, RBM24, ZNF106, RPL7P3, ACTA1, LMCD1, KBTBD12, MYOZ2, FABP3, PPP1R12B, ACTN2, CA3, EYA4, PFKFB1, NOS1, SLC8A1, PRSS44P, YBX3, VGLL2, MLIP,
BIN1, PACSIN3, IL17D, SYNPO, CAP2, SYNM, SYPL2, KCNQ5, COX6A2, ARPP21, TRIM54, PDLIM3, SSPN, USP13, SMPX, MSS51, SLC25A4, SGCG, ACTN3, HJV, TRIM72, KCNN2, ADSS1, SYNPO2, TRIM63,
DUSP13B, MYO18A, CLIC5, FSD2, LDB3, RETREG1, MYADML2, LRRC20, KLHL38, POPDC2, KLHL30, TNNT3, CAVIN4, VWA8, MYH1, CSRP3, SCN4A, PKIA, MICU3, AKAP6, CTNNA3, POPDC1, PPARGC1A, DUSP3, DUSP26,
XIRP1, LRRC39, ABRA, MYOZ1, SMYD1, TMEM233, ABCA5, TEAD1, CAPN3, MB, FHOD3, ASB5, PGM1, PPP1R3C, NEXN, CLCN4, CKMT2, CACNA2D1, MYOZ3, HRC, FHL3, MYOM3, ABLIM2, LMOD2, ASB2,
RYR2, TCEA3, NEB, HSPB3, CIPC, MYL1, SORBS1, NMRK2, BBOX1, TNNI2, KCNV1, NADK2, CLIP1, CAV3, DMD, FYCO1, FILIP1, SPTB, NAA30, COX7A1, GRIP2, ATP1B4, GOT1, S100A1, GRIA2,
LRRC30, TPM2, PDE4DIP, PPP3CB, SAMD4A, NEBL, SLN, SMTNL2, TXLNB, NPY6RP, TRIM7, NDUFS1, CASQ1, DUSP29, MYOT, LIMCH1, TMOD4, ATP2A1, MTATP6P25, FBP2, PPP2R3A, LRRC2, CLTCL1, CACNG1, SORBS2
